Organism: Homo sapiens
Source: miEAA, Cellular miRNAome Highly expressed mature

microRNAs (10):
- hsa-miR-199a-3p
- hsa-let-7f-5p
- hsa-miR-143-3p
- hsa-miR-127-3p
- hsa-miR-22-3p
- hsa-miR-21-5p
- hsa-miR-27a-3p
- hsa-let-7a-5p
- hsa-miR-181a-5p
- hsa-miR-26a-5p

microRNA set: Highly expressed in Fibroblast foreskin neonatal
